Organism: Mus musculus
Source: Enrichr library MGI Mammalian Phenotype Level 4 2024
Set type: genes associated with a phenotype
Resource: http://www.informatics.jax.org/

Genes (10):
Cs, Cltrn, Slc41a1, Ak1, Cluh, Pdx1, Sod2, Park7, Gpt2, Mmut

Gene set: Abnormal Tricarboxylic Acid Cycle MP:0010958
